# otc

Organism: Homo sapiens
Source: Harmonizome dataset GeneRIF Biological Term Annotations
Set type: biological term
Association: gene-biological term associations from literature-supported statements describing functions of genes
Measurement: association by literature curation

ornithine carbamoyltransferase. This nuclear gene encodes a mitochondrial matrix enzyme. Missense, nonsense, and frameshift mutations in this enzyme lead to ornithine transcarbamylase deficiency, which causes hyperammonemia. Since the gene for this enzyme maps close to that for Duchenne muscular dystrophy, it may play a role in that disease also. [provided by RefSeq, Jul 2008] (NCBI Entrez Gene Database, 5009)

Genes (2):
HNF4A, OTC
